Organism: Caenorhabditis elegans
Source: WormEnrichr library GO Biological Process GeneRIF Predicted zscore
Set type: genes predicted for the term from their co-expression with genes already linked to it

Genes (200):
him-19, F59H6.2, hda-6, glh-2, cyld-1, mask-1, Y37H2A.18, fem-1, D1044.6, nefr-1, ZC317.7, set-5, spat-2, pms-2, Y54E2A.8, rme-2, tat-3, Y57A10A.31, toca-2, smgl-2, Y54G11A.3, T05H10.1, sup-17, wwp-1, ZK809.5,
Y76B12C.6, rsa-2, gls-1, nse-1, fan-1, C50F2.2, Y39B6A.43, lin-45, F55G1.6, hpo-40, cin-4, syp-5, wdr-20, K11H3.8, athp-2, rcor-1, mut-15, ani-3, ZK892.6, kin-18, F46B6.5, klp-19, lin-3, rad-54.L, wrn-1,
mog-7, set-14, B0511.12, rskn-1, wapl-1, wdr-5.3, ints-4, zim-2, eri-9, B0001.2, cbd-1, F54D5.9, F54D5.2, msh-5, ints-11, F45F2.10, pxf-1, Y34D9A.3, athp-1, Y82E9BR.2, nop-1, rict-1, usp-48, ceh-92, ppfr-1,
fubl-4, C14C11.2, duo-1, F55D12.5, cnk-1, D2005.4, msh-6, rnp-8, picd-1, H04D03.2, mig-22, cpg-4, secs-1, sac-2, C25A11.1, R06C7.2, gei-6, Y57A10A.1, nos-3, plst-1, knl-2, ippk-1, npp-7, tex-2, cec-10,
kca-1, fbxa-217, T13F2.6, mes-6, ani-2, C34B4.4, hsf-1, smc-4, ints-9, gld-2, F20G4.2, F54E12.2, smc-6, Y59A8B.21, pign-1, thoc-2, exo-1, npp-16, rec-1, F54A3.6, clh-3, lin-49, rga-3, ced-5, rtel-1,
cdc-48.1, sel-5, uad-2, sap-140, bath-19, attf-6, fbf-1, sqv-5, Y50D4A.1, clk-2, dog-1, ints-2, nkcc-1, W07E6.5, smg-2, cosa-1, glh-3, C16A11.5, chl-1, R119.1, dna-2, mip-2, mix-1, C27D9.1, polq-1,
ekl-6, uncp-18, wee-1.3, F56C9.10, xpc-1, gla-3, plk-3, puf-8, C14B1.7, rfc-1, simr-1, F23H11.2, M116.5, Y82E9BR.19, chs-1, C09D4.4, kin-4, cpb-3, rom-4, R05D3.12, T11G6.5, K09D9.12, sep-1, pid-5, K05C4.4,
nmy-2, smg-8, C06A5.3, pdzd-8, sin-3, samp-1, H05L14.2, B0238.9, npp-14, rmh-1, immt-2, ect-2, nrde-1, rec-8, ptc-1, xpf-1, npp-9, ntl-2.2, wsp-1, aap-1, cdk-11.1, F48E8.2, lin-23, rrf-3, F41H10.3

Set: negative regulation of oocyte development (GO:0060283)
